microRNA set: CCUUGAC
Species: Homo sapiens
Database: miEAA, miRBase Seed family mature

microRNAs (1):
- hsa-miR-10397-5p
